Organism: Canis lupus familiaris
Source: Gene Ontology annotations
Aspect: cellular component
Evidence codes: IEA electronic annotation

Genes annotated directly (1):
- ICAM5 (intercellular adhesion molecule 5): located in, IEA

GO term: uropod membrane
The portion of the plasma membrane surrounding a uropod.
Identifier: GO:0031259
Synonyms: uropodium membrane
Parent terms: is a cell projection membrane; is a cell trailing edge membrane; part of uropod
